Phenotype: Labial hypoplasia
Species: Homo sapiens
Database: Human Phenotype Ontology gene annotations
Identifier: HP:0000066
Synonyms: Hypoplastic labia; Underdeveloped labia
Parent terms: is a Abnormal labia morphology; is a Hypoplastic female external genitalia
Child terms with annotated genes: Hypoplastic labia majora (39); Hypoplastic labia minora (37)

Genes with this phenotype in their diseases (12):
- AR (androgen receptor): androgen insensitivity syndrome (OMIM:300068)
- CCNQ (cyclin Q): Syndactyly-telecanthus-anogenital and renal malformations syndrome (ORPHA:140952, frequent); syndactyly-telecanthus-anogenital and renal malformations syndrome (OMIM:300707, 4/6)
- CHD7 (chromodomain helicase DNA binding protein 7): CHARGE syndrome (OMIM:214800); CHARGE syndrome (ORPHA:138, frequent)
- FZD2 (frizzled class receptor 2): autosomal dominant omodysplasia (OMIM:164745, 1/2)
- HNRNPR (heterogeneous nuclear ribonucleoprotein R): neurodevelopmental disorder with dysmorphic facies and skeletal and brain abnormalities (OMIM:620073, 1/2)
- KAT6B (lysine acetyltransferase 6B): genitopatellar syndrome (OMIM:606170, 6/6)
- ORC4 (origin recognition complex subunit 4): Meier-Gorlin syndrome 2 (OMIM:613800)
- POR (cytochrome p450 oxidoreductase): Antley-Bixler syndrome with genital anomalies and disordered steroidogenesis (OMIM:201750)
- PORCN (porcupine O-acyltransferase): focal dermal hypoplasia (OMIM:305600); Focal dermal hypoplasia (ORPHA:2092, very frequent)
- SEMA3E (semaphorin 3E): CHARGE syndrome (ORPHA:138, frequent)
- SMARCA2 (SWI/SNF related BAF chromatin remodeling complex subunit ATPase 2): blepharophimosis-impaired intellectual development syndrome (OMIM:619293, 1/5)
- TOP2B (DNA topoisomerase II beta): B-cell immunodeficiency, distal limb anomalies, and urogenital malformations (OMIM:609296, 1/1)

Further genes annotated to more specific terms (56):
- ACTB (actin beta)
- B3GLCT (beta 3-glucosyltransferase)
- BRD4 (bromodomain containing 4)
- CDC45 (cell division cycle 45)
- CDC6 (cell division cycle 6)
- CDT1 (chromatin licensing and DNA replication factor 1)
- CTCF (CCCTC-binding factor)
- DONSON (DNA replication fork stabilization factor DONSON)
- DVL1 (dishevelled segment polarity protein 1)
- DVL3 (dishevelled segment polarity protein 3)
- ECEL1 (endothelin converting enzyme like 1)
- ESR2 (estrogen receptor 2)
- FGFR2 (fibroblast growth factor receptor 2)
- FIG4 (FIG4 phosphoinositide 5-phosphatase)
- GAD1 (glutamate decarboxylase 1)
- GMNN (geminin DNA replication inhibitor)
- HDAC8 (histone deacetylase 8)
- HERC2 (HECT and RLD domain containing E3 ubiquitin protein ligase 2)
- IRF6 (interferon regulatory factor 6)
- MAB21L1 (mab-21 like 1)
- MAGEL2 (MAGE family member L2)
- MAU2 (MAU2 sister chromatid cohesion factor)
- MKRN3 (makorin ring finger protein 3)
- MKRN3-AS1 (MKRN3 antisense RNA 1)
- NDN (necdin, MAGE family member)
- NIPBL (NIPBL cohesin loading factor)
- NPAP1 (nuclear pore associated protein 1)
- OCA2 (OCA2 melanosomal transmembrane protein)
- ORC1 (origin recognition complex subunit 1)
- ORC6 (origin recognition complex subunit 6)
- PPP2R3C (protein phosphatase 2 regulatory subunit B''gamma)
- PWAR1 (Prader Willi/Angelman region RNA 1)
- PWRN1 (Prader-Willi region non-protein coding RNA 1)
- RAB18 (RAB18, member RAS oncogene family)
- RAB3GAP1 (RAB3 GTPase activating protein catalytic subunit 1)
- RAB3GAP2 (RAB3 GTPase activating non-catalytic protein subunit 2)
- RAD21 (RAD21 cohesin complex component)
- RBSN (rabenosyn, RAB effector)
- RIPK4 (receptor interacting serine/threonine kinase 4)
- ROR2 (ROR family WNT receptor 2)
- SETBP1 (SET binding protein 1)
- SIM1 (SIM bHLH transcription factor 1)
- SLC25A24 (solute carrier family 25 member 24)
- SMC1A (structural maintenance of chromosomes 1A)
- SMC3 (structural maintenance of chromosomes 3)
- SMCHD1 (structural maintenance of chromosomes flexible hinge domain containing 1)
- SNHG14 (small nucleolar RNA host gene 14)
- SNORD115-1 (small nucleolar RNA, C/D box 115-1)
- SNORD116-1 (small nucleolar RNA, C/D box 116-1)
- SNRPN (small nuclear ribonucleoprotein polypeptide N)
- TBC1D20 (TBC1 domain family member 20)
- TP63 (tumor protein p63)
- TWIST2 (twist family bHLH transcription factor 2)
- UBE3B (ubiquitin protein ligase E3B)
- VAC14 (VAC14 component of PIKFYVE complex)
- WNT5A (Wnt family member 5A)
